# PMC9246109-pbio.3001682.s004.xlsx-deseq TypeRvsE4 up-Ensembl Gene ID

Organism: Homo sapiens
Source: Enrichr library Rummagene signatures
Set type: gene sets mined from supplementary tables of open-access papers
Resource: https://rummagene.com/

Labelled up (429):
AADACL3, ABCB6, ABCG2, ABHD4, ACAA1, ACAA2, ACADM, ACE2, ACOX1, ACOXL, ACTN1, ADGRE2, ADGRE5, ADK, AGPAT2, AGRN, AHNAK, AIRE, ALDH2, ALPG, ALPI, ALPP, ANO1, ANP32E, ANPEP,
ANXA3, ANXA6, ANXA8, ANXA8L1, APELA, APOA4, APOE, ARC, ARHGAP29, ARHGEF10L, ASAH1, ASNS, ATP6V0A4, ATP6V0D2, ATP6V1B1, B3GNT7, BEST1, BIN1, BTG2, CAB39, CALD1, CAPG, CAPN1, CAPN2, CAPZA2,
CAST, CAVIN1, CBS, CCDC116, CCDC152, CCDC22, CCDC50, CD22, CD24, CD53, CD55, CDC42SE1, CDX1, CDX2, CEBPA, CERS4, CGN, CHMP4C, CKB, CLCN6, CLDN10, CLDN4, CLN8, COBLL1, COL18A1,
CORO2A, CPM, CPVL, CRYBG2, CSF2RA, CT45A1, CT45A10, CT45A2, CT45A3, CT45A5, CT45A6, CT45A7, CT45A8, CT45A9, CTIF, CTSD, CTSE, CTTN, CYC1, CYP26A1, CYP51A1, DAB2, DACT2, DCXR, DEPDC1,
DEPP1, DHCR24, DHCR7, DHRS3, DLX3, DLX4, DNAH3, DNAJC6, DNMT3B, DOCK9, DSC2, DUSP2, DYSF, EBP, ECHS1, EDA2R, EFNA1, EHD4, ENPEP, ENTPD6, EPCAM, EPS8L2, EXT2, F3, FABP3,
FAIM, FAM3C, FASN, FBLN1, FDFT1, FDXR, FH, FHL2, FLNA, FLNB, FLNC, FLOT2, FOXH1, FOXK1, FOXN3, FSTL1, FTH1, FUCA2, FZD5, G3BP1, GALNT10, GARS1, GATA2, GATA3, GCLM,
GDF15, GDPD2, GJC1, GLDC, GLMP, GLT1D1, GM2A, GOT2, GPD2, GPI, GPRC5A, GRAMD2A, GRHL2, GRHL3, GRIP2, GYS1, HAND1, HAPLN4, HAVCR1, HCLS1, HEXB, HMGN3, HMOX1, HNF1B, HPGD,
HPN, HSD17B4, HSD17B7, HSDL2, HSP90B1, HSP90B2P, HSPB8, HSPD1, HTATIP2, ID2, IDH1, IGSF3, INAVA, IQGAP2, ISYNA1, ITPR2, JUP, KATNBL1, KCNK1, KCNN4, KDELR1, KIAA1217, KIF21A, KLF6, KLHL5,
KRT18, KRT19, KRT7, KRT8, LACTB2, LAD1, LAMB1, LAMC1, LAMP2, LDLR, LIMD1, LIMS1, LIPH, LMNA, LRFN1, LRP1, LRP2, LRRC25, LRRC40, LTA4H, MDM2, MECR, MMACHC, MOB3B, MRGPRE,
MS4A15, MTMR2, MVD, MX1, MX2, MXRA7, MYCT1, MYH10, MYO6, MYOF, NAALAD2, NADK, NDRG1, NFYB, NHERF1, NID1, NMI, NMU, NPPB, NPTX1, NQO1, NSD3, NUAK2, OAT, ODR4,
OLR1, OSBPL3, P2RY6, PAIP1, PALM2AKAP2, PCDH1, PCYT2, PDIA3, PDLIM1, PDPN, PEPD, PFKL, PGAM1, PGAM4, PGM1, PHACTR2, PIM2, PIR, PKP2, PLCE1, PLEC, PLEKHF2, PLEKHO2, PLPP3, PLTP,
PLXNB3, PMF1, PMF1-BGLAP, PORCN, PPCS, PPFIA3, PPIC, PRDX1, PRDX6, PRODH, PRSS8, PSAT1, PTBP3, PTGES, PTGR1, QARS1, QPRT, RAB11FIP1, RAB25, RAB3B, RAB8A, RAI14, RAPGEF2, RCN1, REEP1,
RERE, RFLNB, RFPL1, RFPL2, RFPL3, RFPL4A, RFPL4AL1, RGS13, RHOC, RNASE1, RNF222, SAMHD1, SAPCD2, SCP2, SDC1, SDHD, SELENOP, SEMA6A, SEMA6B, SEMA6D, SERPINB1, SFXN4, SH3D19, SH3GL3, SH3TC1,
SHISA5, SHKBP1, SLC12A3, SLC19A1, SLC1A3, SLC25A13, SLC27A2, SLC29A1, SLC2A1, SLC30A2, SLC34A2, SLC38A9, SLC48A1, SLC4A1, SLC6A6, SLC7A2, SLC7A4, SLC7A5, SLC7A7, SLC7A8, SLC8B1, SMAD5, SMAGP, SMPDL3A, SNX27,
SOCS3, SORT1, SPARC, SQLE, SREBF2, SRPK3, SRXN1, SSX1, SSX2, SSX2B, SSX3, SSX4, SSX4B, SSX5, SSX6P, SSX7, SSX8P, SSX9P, STARD4, STC2, STIMATE, STON2, SUCLG2, SULF2, SUN3,
TACSTD2, TAGLN2, TALDO1, TAX1BP3, TBC1D1, TBX3, TCF7L1, TDG, TDRP, TET1, TET2, TEX13C, TFRC, TJP2, TJP3, TKT, TMPRSS13, TMPRSS2, TMTC3, TNFSF9, TOP2B, TPGS2, TPM1, TPM4, TPP1,
TRIM43, TRIM43B, TRIM49, TRIM49B, TRIM49C, TRIM49D1, TRIM49D2, TRIM51, TRIM51G, TRIM64, TRIM64B, TRIM64C, TRIM77, TRIM8, TRIP10, TTC28, UAP1L1, UBE2J1, UBL3, UGCG, UTRN, VCP, WNT6, XPNPEP1, ZC3H7A,
ZFHX3, ZNF703, ZNF704, ZNF787

Study: PMC9246109
